membrane (part 1 of 2)
Macaca mulatta, Gene Ontology annotations

A lipid bilayer along with all the proteins and protein complexes embedded in it and attached to it.

Identifier: GO:0016020
Parent terms: is a cellular anatomical structure
Child terms with annotated genes: annulate lamellae (4); plasma membrane (4797); clathrin-coated pit (63); outer membrane (207); extrinsic component of membrane (123); organelle membrane (2985); phagophore assembly site membrane (11); nuclear outer membrane-endoplasmic reticulum membrane network (968); coated membrane (87); side of membrane (531); plasma membrane region (1090); membrane protein complex (1177); membrane microdomain (243)
Aspect: cellular component
Further genes annotated only to more specific terms: 3500
Evidence codes: IBA biological aspect of ancestor; IEA electronic annotation; ISS sequence or structural similarity

Genes annotated directly (12):
- RPE65 (retinoid isomerohydrolase RPE65): located in, ISS
- CLU (clusterin): colocalizes with, IEA
- IGSF3 (immunoglobulin superfamily member 3): located in, IEA | is active in, IEA; IBA
- JAG1 (jagged canonical Notch ligand 1): located in, IEA | colocalizes with, IEA
- WIPI2 (WD repeat domain, phosphoinositide interacting 2): colocalizes with, IEA
- ZFYVE1 (zinc finger FYVE-type containing 1): colocalizes with, IEA
- NLRP3 (NLR family pyrin domain containing 3): is active in, ISS | located in, ISS
- NUP153 (nucleoporin 153): part of, IEA
- GNA11 (G protein subunit alpha 11): located in, ISS (part of retina; part of pineal body)
- PAF1 (PAF1 homolog, Paf1/RNA polymerase II complex component): part of, IEA
- RCC2 (regulator of chromosome condensation 2): is active in, IBA | colocalizes with, IEA
- AP3S1 (adaptor related protein complex 3 subunit sigma 1): part of, IEA

Genes annotated directly: located in, IEA (3775):
LOC114679594, HCST, DYNC1LI2, SLC16A8, LRRC4C, SCNN1D, DOC2G, PPP1R14D, EPHA8, TMCO5A, FAT4, TBC1D25, PCMTD1, SURF1, OR51A4, BIN1, RAB40A, TESC, LRRN2, SIGMAR1, PCDHA9, TMEM41B, YME1L1, HS6ST1, ITGB4,
MFSD12, ADRB3, LOC715653, PROM2, CDC50B, TRAPPC1, SLC35A4, BLK, SLC51B, CDH8, RYR3, TPCN2, PVR, SMPD4, DSG1, NAAA, CEMIP, SLC7A1, LOC698152, UGT3A2, SLC25A24, NPR2, PCDH11X, TMED6, B3GNT6,
KCNJ9, SPTBN1, GNRHR, ST7, F6Z8S4, TM7SF2, SLC30A8, LOC696485, CCR8, RASGRP4, CACNA1B, SLCO3A1, RPN1, DPH2, PAQR4, MAN2B1, CLDN11, SLC35B2, SLC6A9, PET100, IL3RA, FLOT1, NPFFR1, CNIH1, LOC702712,
A0A5F8A6E2, HCCS, TRPC1, PCDH17, TMEM200B, BTNL8, KCNK12, CIROP, CXCR1, ITFG1, B3GNT7, LOC720269, DIRAS1, F6ZD87, DNM1, TRAF3, RAMP2, TMPRSS11D, MCTP1, GNAZ, TMTC3, ARHGEF1, CDH9, F6ZD94, CMTM6,
CCDC88A, SYTL4, EDNRA, B3GALNT1, CD300LD, RIMS1, EMC3, TRPV5, SLC22A5, CALHM3, MERTK, ADGRB1, FZD8, BMPR1A, ROS1, KCNN3, TMEM91, F6W2A6, TMEM65, ITGAV, LTA, CD7, TMC1, MGST3, GABBR2,
KCNN2, ADRB1, A0A5F8AKY3, TMCC1, ACKR1, C5AR2, ABCD3, TENM3, SPAST, SOAT2, KCNK18, GPR65, IL18R1, CTSD, SLC22A4, TIRAP, MCHR1, LOC114669832, CALCR, KLRG2, SLC5A1, GLT8D2, CD5, MTCL3, PALMD,
ITGA2B, IL36R, SYBU, OSTC, LOC114677063, CACNG6, SLC1A2, JUP, AKAP12, EPHB1, KCNE3, FAT2, HIGD1A, ELMO2, NKG7, SMIM20, ABCC5, SLC25A48, LOC720405, FLRT1, NINJ2, SLC25A18, FAM8A1, LOC715342, KCNAB1,
PLA2G6, SLC7A14, BCAP31, VIPR1, RHCE, ASGR2, ADGRL3, SLC25A35, LRRC19, INPP5K, TMEM191C, KCNK6, LOC711939, LDLR, DPEP1, CD244, TMEM33, STX4, SLC41A1, LOC114672145, RAB40C, RNF19B, STARD3NL, LOC114677618, RAC1,
PALS2, DGAT2, MAN1C1, LOC709157, TLCD5, CHRNA2, PPP1R15A, EMC10, LOC114679271, FUT7, OR7C1, DPEP3, ERBB4, S1PR5, LOC719811, FLT4, CALCRL, RHBDL1, CHST10, IZUMO1, KITLG, SLC9A8, LOC716482, KRTCAP2, SEC61A2,
CXCR4, SIDT2, NFASC, TMEM254, MCTP2, CLN3, SLC8A2, ALK, TNFSF13, TNFRSF19, CLEC9A, NEO1, CACNG7, SLC35F1, F7FTR7, SCAMP4, CHRNG, RHEBL1, TMEM200C, KCNMB4, GPR158, KCNH5, SLC6A4, TRPM5, OPN5,
LOC699998, GABRE, CSF1, TLCD4, ANXA13, ABCB11, TSPAN10, TSPAN1, ARHGAP15, OR4N5, TNFSF13B, GOLM1, SLITRK6, RAB24, SAMD8, CLDN14, ADRA1B, SLC7A11, PIK3R4, IL12RB1, P2RY1, LOC114676073, HP, SLC12A6, FGFRL1,
MC5R, TCIRG1, DCC, ABCC9, FREM2, OR7C2, KCNK3, DOCK2, TMTC4, NKAIN2, A0A5F8AD37, MAMU-DPA, HS6ST2, SYNGAP1, PROCR, DLC1, HRH3, GABRR1, UPK1B, SPRED3, LOC100429465, HRAS, MFSD8, GLRA2, SLC39A7,
CD63, NALF1, CNIH2, LOC106998463, CDH12, C8A, MTCH1, NCBP3, PTPRJ, OR4K5, SRD5A3, CLN5, NPFFR2, GPR35, XYLT1, SLCO2B1, PHB1, SLC25A52, PDGFRA, UGT1A1, STEAP4, ABCB1, PPP1R3F, EBPL, CEMIP2,
IL11RA, EMP3, AMFR, XYLT2, SLC4A4, CATSPER3, CYP2D6, TMEM14B, LAMA3, UNC5C, CLCA1, CACNA1S, RFNG, SRPRB, CD74, RAP1B, BACE1, ABO, TMEM170B, B9D2, COX10, SORD, GGA3, SLC6A15, PHB2,
KCNJ6, HEPHL1, GUCY2F, SLAMF9, GPR6, ABCC4, TMEM87B, GPAT4, APH1A, MAL, SLC35G1, TAPT1, F7GYM2, SLC29A3, EDAR, ABCC1, LOC114674105, RET, GPBAR1, CLTC, SLC19A1, PTK7, TMEM225, GRM4, ATP13A3,
SLC25A14, CCNB2, MMD2, ATP6V0A4, NT5E, SNF8, STMN2, ABHD12, A0A5F7ZJ48, OR4K1, FDFT1, ADRA2C, UGT3A1, GPR82, ACER1, UNC5B, C1GALT1C1L, FCN3, KCNK5, STARD13, TENM1, RTP3, DENND5B, CHRNA3, MEGF8,
SLC6A6, LOC699289, NCF2, ABCB7, TSPAN13, LOC713693, A0A5F7Z919, LOC698499, DNAJC5G, BAG6, PRKCH, CDH7, A0A5F8AHW3, MCHR2, ELOVL7, ADGRG5, S1PR2, FPR2, MOGAT1, A0A5F7ZGV6, LOC721445, PCDHB8, SEMA5A, TYR, GAL3ST4,
CCR5, TMEM14A, TMEM39A, SLC6A20, MRGPRX2, GRIA3, TMEM278, TMEM196, LIM2, SUSD6, MGAT4D, TIE1, ASAH2, CDH15, LOC697527, ATP10A, KCNAB2, LOC699905, SLC25A10, LRFN4, CLEC10A, IL17RA, PTPRT, RAB29, OXGR1,
LOC712843, PARL, TMEM9B, PPP6R1, CLDN25, PAQR7, SLC2A5, SNX33, FAM187B, PRKCE, ATP6V1B1, CDC42, ATF6, SLC12A9, VEGFA, MGST1, HRH2, DIRAS2, RNF121, MAPK8IP1, CLCN6, TMEM115, SEMA4G, KIDINS220, CD37,
ACKR3, SLC25A22, UNC93A, GLIPR1L2, HS6ST3, LOC713323, REEP5, FAM151A, LFNG, ADGRA1, LOC706880, CLRN3, SYNGR2, CD6, TM2D2, SLC5A8, MAMU-DQB1, KCND1, CYB561, ACKR2, SLCO6A1, DCHS2, TMEM35B, F2RL3, PAM,
TMCO1, NRG1, OR5V1, SLC11A1, MAP3K13, GPR143, SLC39A8, OR5K1, NTSR2, IRAK1, LOC700936, RIC1, MMD, DSG4, EPHA2, SMIM22, PRKACA, BACE2, LOC708042, SLC15A3, PCDHB13, UCP3, PCNX4, ALOX12, PCDHGC3,
TRABD2B, KRAS, TMEM244, CACNG5, PTCHD1, FFAR4, A0A1D5QVG6, F7G087, TTYH3, FCGRT, GIPR, POPDC3, PTGDR2, CXCR3, SUSD4, HACD2, MBTPS2, TMEM225B, TTYH2, MARK2, CHST11, FXYD3, SLC29A2, BLNK, LOC100428218,
PROM1, TNMD, KCNC3, PSTPIP2, GPR3, LOC705178, EPHA5, SIGLEC11, DPM1, POFUT1, CD40LG, ANO5, SLC7A4, EPOR, MYOF, CNKSR2, IFITM5, SYNGR1, LRP11, B3GNT9, LIFR, PEX5L, GCNT1, DPP10, BEGAIN,
YIPF1, STX19, BEST4, JTB, CD99, CERS4, LOC710167, SYP, RAP1GAP, LOC706331, ATP8B1, AFG3L2, P2RY4, GRK7, CNGA4, SLC1A6, ST7L, EFNA3, CREB3L1, TMEM234, LAT, YAF2, CAPZB, FXYD1, SLC39A12,
NPC1L1, TSPAN32, ARHGAP8, RXFP3, PLEKHA7, SCTR, SLC5A5, ADRA1A, RRAS, OR8B4, SCN11A, SELP, FZD1, MAGI1, HTR4, SLC25A28, KCNN1, TBXA2R, LAPTM4B, LRSAM1, ALOX15, RNFT2, CNIH3, GRIN2D, LOC720351,
DNAJC5B, ABCG1, RALGDS, LOC703727, SLC30A7, SPCS2, A0A5F7ZCK0, RXFP2, NOX1, CERS2, TPRA1, CD151, ITPR2, SLC71A1, SMIM12, LOC721435, GALR3, INPP5D, ANO8, OR4F6, CDH23, SLC4A1, TOMM40, TENM4, MYADM,
RRAS2, SUN1, ABCG2, GRIN2C, CTNNB1, LOC709790, CHST13, GFAP, SIDT1, CADM2, ADRA2B, LOC694466, SLC6A8, NPY4R, LOC106994967, OR5F1, ITGA5, LPAR2, PTPN3, TAS1R2, ARMC5, VAMP3, PTTG1IP, MAMU-DMA, TLR10,
PKHD1L1, CDS2, CLDN7, CDH16, LOC708692, PRKCD, CYSLTR1, CLDN5, CTNS, VASN, NRP1, REEP4, COBL, ARRDC5, ASIC1, PDGFD, TSHR, TMEM198, LEPROTL1, P2RX5, RAB30, NOTCH3, SMPD2, FZD7, PPP1R14C,
SLC35D1, LOC707877, ATP8A2, AQP12, SLC4A10, LOC694255, AKAP6, CCDC88B, CR1, SLC16A10, CLDN6, CD200R1, LMAN2, ACKR5, S1PR1, WDFY3, UBQLN1, SLC34A3, KLRF1, ENTPD8, ITGAM, QRFPR, NUP210, GOLGA5, STK16,
ASCC3, SLC2A11, TM2D1, SEMA4F, TSPAN17, ATP13A4, CD96, ADORA3, GLG1, TMPRSS9, A0A1D5QR40, TMEM50B, LYVE1, GPR31, ATP1B3, OR51S1, PTGIR, GGT1, PRND, PDGFC, GXYLT1, CD247, SSPN, LRRC8D, NDUFS8,
SLC2A4, SDHA, ATP6V1H, HTR7, GPR33, LOC717486, SCN1A, ATP9B, OR2AG2, ATP1A4, RNF185, GPER1, ATP11A, TMEM41A, CHN1, SLC1A1, DAPP1, MFRP, KCNK9, CYYR1, FRS2, SPRY3, XPR1, SYT15, SHISAL1,
RNF19A, ROM1, PTAFR, NTRK1, GPR34, A0A5F7ZUL7, CPOX, F7GI60, HHATL, ATP8A1, SHISA2, SLCO1B1, DLL3, GDI2, BET1, ATG5, NPBWR1, SCAMP5, SH2B2, STEAP3, CSMD2, A0A1D5Q1A9, NECTIN2, PRRT2, CRTAM,
GSG1L2, PXMP2, SLC66A3, IZUMO2, OR2AT4, TP53I11, ADAM28, OR51G2, NPY1R, ITM2B, FKBP10, GPR63, OR2F1, SLC2A2, GPR75, DNAJC25, SELL, AQP7, LOC694341, SNX1, LOC705681, CD5L, IFI35, ELOVL1, PCNX1,
MALL, CALHM1, TRAM1L1, DPY19L4, MPV17L2, SEMA6C, SERP2, SLC25A37, LINGO3, SGPP1, PDCD1, SLC6A1, LOC716444, VANGL1, ZFAND2B, RAP2A, F2RL1, ATP5F1B, FSHR, SLC66A2, PTPRG, SLC22A1, FASLG, TMEM218, MC1R,
LOC100425229, ATP2B2, TMEM107, AGTRAP, SLC38A5, CCR7, MS4A7, PLEKHO1, SLC7A13, SLC22A2, MINPP1, MYRFL, PCDHB3, TMEM120B, CPE, CEPT1, STX7, P2RY8, GP5, COX2, NDC1, GAPVD1, ASPH, IL2RB, VPS35,
TAAR4, S1PR3, CNIH4, CHRNE, ST14, TMEM181, LOC106997573, PIRT, VAMP8, ADCY9, LAX1, EMC6, TNFSF15, TMPRSS11A, Mamu-DPA1, JPH4, A0A5F8ANY8, A0A1I7Q488, TCTA, LPAR6, LEMD3, CHST14, EFNA1, EPHX3, CD81,
ADIPOR1, LOC100426197, MPZL1, GRM1, HTR3B, SLC13A2, LOC715023, TMEM131L, OPRL1, GABRB3, RAP1A, STXBP1, SLC25A17, SLC44A4, COQ2, GPR88, FURIN, SHISA4, ATP1B1, SLITRK5, RNF215, CNNM4, APLNR, CACNG3, ITGAL,
B3GNT4, MGAT2, IFI27L1, IL17RC, CD300H, CATSPER1, SLC5A3, SLC28A3, LINGO4, LTB4R2, FLT3, SEMA3G, NLGN4Y, AHNAK, LOC100425929, ACE2, ATP12A, SLC17A5, ACE, SCARA5, MPP3, RYK, SLC37A1, YJEFN3, ITGAD,
PTPRB, LOC106994601, A0A1D5Q4A5, RXFP1, IL2RA, EVA1B, XKR7, PDGFA, TMEM94, GPM6B, SLC4A11, GRIN3A, NAT8, SLC16A9, FREM3, CAPZA3, SYT4, LOC715976, DYSF, CLMB, HTR5A, XKR4, SLC16A5, HCN4, STOM,
CDH5, TMED5, MC4R, FER1L5, CELSR2, LGALS3BP, ITGA2, SVIP, DAB2IP, P2RY14, CACNB3, TRPC3, GHR, LOC697706, ABCD1, A0A1D5QEI1, SLC30A5, LEPR, PLCB1, CNTNAP3, CD300LG, EVI2A, SYT5, GREB1L, SLC35A5,
NTSR1, SLC22A23, CD276, SYT13, TSPAN16, GRM5, PLP2, LOC100425060, SLC26A3, SLC39A10, TSPAN8, A0A1D5RJZ6, ITGA10, LOC713332, RIT1, LOC106997720, ZDHHC8, SLC25A36, MIMS1, CDH2, ANTXR2, CDH17, LAMP1, LOC715199, RNF112,
PDGFB, ITM2A, LOC699060, CLDN24, ANKRA2, MED8, SLC17A7, LOC713573, PLA2G4D, XK, PPM1L, SPRY2, SUSD1, CD209L2, RAVER1, LRRC24, GRIK2, VTI1B, PCDHB2, SYPL1, SLC39A14, ZDHHC22, SLC9A4, MFSD6, F6S178,
OR2A25, SLC13A3, POMT2, CLCN7, CNNM3, DCSTAMP, ADCY3, GPR15, TLCD3A, CD48, RHBDD1, PDPN, TMEM161A, DPEP2, SLC29A1, PCDH15, ARFGEF2, TPO, GNAO1, ATP1B2, MPZL2, PLSCR1, CALHM4, EPHB2, VSNL1,
LRP3, SLC5A2, CSMD1, SLC35G2, CLCN4, B3GALT6, UPK1A, F7HKL3, MS4A18, PNPLA3, CHPT1, TSPO2, MTNR1A, HCN3, OR52M1, MS4A4A, TMEM80, FAM171A1, NUS1, IL1R1, TGFBR2, VAMP7, LOC708234, GALR1, UBXN6,
OPN1LW, ATP5ME, CERS5, ATP6V0E2, TNFRSF12A, TLR3, SLC10A1, CD53, OXER1, KCNJ16, HOGA1, PCDHB7, SLC5A4, ERBB3, GGT7, CLDN10, GPR4, EDEM3, GRN, MAMDC2, C3AR1, STX1B, SLC18B1, OR4Q3, CD164,
TMED4, F6PXT8, A0A5F7ZX84, IZUMO4, CORO7, MTCL2, LINGO2, LOC106996466, LRTOMT, SLC4A7, MGAM2, CDH1, CHRNB1, LOC717274, RPRML, CACNG8, B3GNT3, B3GNT5, ANK2, MXRA8, LOC697687, SLC25A25, OR51E2, ADGRG6, LYPD3,
CERS1, SLC35A2, HPSE2, HCRTR2, KCNK10, SIGLEC1, MIF, DLL4, SLC9A6, STK39, RIMS4, NIPSNAP1, EFNA4, LOC708317, MS4A6A, A0A5F7ZXW8, LPAR4, MTCH2, GAL3ST2, PEX1, FBXL2, IL13RA1, TMEM8B, SLC4A3, LOC716034,
CCR4, MAP1LC3B, H9H333, CD34, IL6R, TMPRSS11B, RETREG2, ORMDL2, LOC100425407, SGCZ, CDS1, A0A5F8AEG2, DSEL, SLC12A1, RTN2, SRD5A1, SLC25A41, SFXN1, GCA, RHCG, CLDN1, COX15, SLC6A18, USP32, LOC694135,
LOC723064, ABCD4, F6SJW8, ERGIC1, PON2, NDFIP2, OR7D4, TNFSF18, STOML1, GXYLT2, ART1, UQCRFS1, PTGER3, PTPRO, UGT2B9*2, ZACN, SLITRK1, PTGER1, B3GALNT2, ADIPOR2, SCAMP3, TSPAN7, ATP2B1, SCN2B, LRRC4,
GNAI1, GRIN2B, TRPV2, TMBIM1, CD46, SLAMF8, LMAN1, IL12RB2, LOC699789, CASD1, GABRA5, ARFGEF3, NCSTN, SDC4, ENTPD1, FAM163A, PLCD4, AGPAT1, SLC35E1, PKD2L2, COG3, APPL1, NOX5, PROKR1, DNAJA2,
SLC6A11, VAMP1, OR10P1, ABCA8, APMAP, CLSTN1, RHBDL3, SCD, CYP27C1, A0A5F7ZAC5, RIT2, RAB6A, SLC16A6, TMPRSS11E, PGF, TNFRSF10A, TSPAN14, LOXL2, LOC707644, LOC100427103, FAM163B, BDKRB2, F6T3S2, ENO3, DSCAM,
TMEM87A, PNPLA7, NHERF1, PTK6, JPH3, SPHK2, PRLR, SLN, GGA2, GPR85, TLR1, CD207, SSC5D, NPY2R, PRKD3, STEAP1, PTPRM, H9H3U7, GIPC1, KCND2, A0A1D5RHF9, CHRNA9, GRM6, IL5RA, AVPR1A,
SLC1A7, SSR2, LOC706599, LOC709132, ADAM9, IL4R, SUN3, KCNK7, GABARAPL1, SLC2A3, SLAMF6, MAMU-AG, OXTR, SCN5A, A0A5F7ZGD0, GPR61, TLR4, PTPRD, MS4A13, ADAM2, NPC1, PPAN, OR2D3, GYPA, P2RX6,
LRP5, KLRB1, OR5I1, SLC20A1, LGR6, SLITRK4, AHNAK2, ZDHHC21, KLRC2, A0A5F8AME6, ADGRA2, SGCE, SLC35E2, HVCN1, OR2W1, MDH2, MIA3, MRGPRX3, FXYD4, PTPN4, MFSD2A, TRIL, DNAJC11, EMP2, SFT2D1,
P2RX2, PRRG1, KEL, SLC44A1, PLEK2, ENPP5, CERK, GYPC, MS4A14, SPG7, PCDH7, SNPH, FAM234A, CLEC1B, IL21R, A0A5F8A015, MEP1A, CUBN, SDHD, CSF3R, KCNK13, TMEM129, ICAM1, ATP10D, REEP2,
COX18, SLC35D2, VDAC2, DAG1, GP9, VRK2, LOC114669810, TFRC, GPR78, LOC707322, CSF2RB, PSEN1, SLC6A5, F3, AGTR1, TSNARE1, DEGS2, SLCO5A1, SLC25A2, NMUR2, SLC17A2, SLC6A13, SLC34A2, FAM171A2, JKAMP,
SLC26A7, NMT1, LOC106995866, CLCNKB, CACHD1, VDAC1, A0A5F8AIJ6, SLC2A7, GPR83, MDGA2, DCST2, TNFRSF1B, NLGN1, OR14J1, PLLP, ITGA4, P2RY2, SV2A, MAMU-A, CLEC4G, GCNT4, RNF128, HHAT, PRTG, SLC30A3,
ITGAE, SLC26A10, SIGLEC6, MRGPRX1, CNTNAP2, ORMDL3, FZD9, VAMP4, OR4K13, EPGN, PTCH1, MRPS6, LOC703304, ADGRF5, FGFR1, CD320, ADAM7, A0A5F8AD98, ROR1, LOC715795, ADRA1D, OR2A1, FOXO3, ADCY2, PLA2G4F,
SPCS1, OR4D5, SLC35D4, GABRG2, SLC16A14, HAS1, EBAG9, SLC35D3, SPA17, CACNA2D1, SLC26A6, UMOD, TMEM219, PLEKHA3, LOC100426844, IFI27, EVA1C, MYO1C, MIMS2, CDH26, DERL1, GABRG3, SQLE, PCDH19, CALR,
MS4A8, TLR5, MMP15, DSC3, MAMU-DRB1, GRK1, MAL2, KCNT1, SLC9A3, FAS, PIP5KL1, MAMU-A3, CHST8, PAQR3, GNAI3, SGMS2, ANTXR1, GPNMB, MAMU-DOA, KCNAB3, FZD4, LOC696703, ND1, DRD2, LOC705325,
ABCB6, DRD1, CRK, MEGF9, LRRC66, F6S8K5, HEXB, LOC722007, APCDD1L, KCNQ4, OR7E24, PLXDC1, AQP11, ZAP70, RNF141, OR8K1, SLC16A3, AVPR2, MAP3K12, CDH11, AGPAT2, F7DYX8, AQP6, MCM8, DONSON,
SURF4, DSG3, TMEM45B, TRPV6, OR5M9, TAP2, MMP16, F6VJJ8, AKAP5, KCNH3, MYH7B, TMEM192, KLRC1, FAIM2, GJA1, HSPG2, SLC17A9, LOC100424541, IL10RB, RHBDD2, CD163, LOC114675552, AQP3, FPR1, TMEM114,
SLC36A4, TOR4A, O77608, ABHD13, LPAR5, RGS3, TRPC4, ZDHHC18, LOC705521, EPRS1, SFXN5, BTN1A1, RALA, FAM18B1, CNP, GHRHR, FIBP, PCDH8, NDUFS1, KCND3, CKLF, PCDH9, ELFN1, TMBIM6, ATP4A,
BDKRB1, SLC10A2, SLC19A2, TBC1D9B, GRIA1, CACNA2D3, MAST1, LOC106996371, LOC697549, LOC720309, LOC709256, SLC25A42, CHRNB3, PLPP1, PDE6B, ABCC3, PCDHB1, SLC14A2, CNGA1, JAK3, STK24, SIGLEC10, GRIN2A, ACVR1B, SDC2,
A0A5F8AQM4, GPR18, PRKD1, SLAMF7, CTLA4, ACKR4, ADGRL4, BMPR1B, SLC13A5, CDH6, TMEM235, CDC50A, CLDN19, SHISA3, HTR1A, SLC9D1, SLC20A2, CLRN2, LVRN, GP1BA, LOC106993230, RTN3, LIN7A, KCNT2, GLP1R,
LOC106993371, SLC25A20, SLC12A5, CDKAL1, B3GNT2, MFN1, LOC700277, SLC6A2, VTI1A, CHRM2, JAG2, ABHD16A, TMEM248, RYR2, NADSYN1, STX12, ABCA2, RPN2, LOC715641, ITGB2, TMEM45A, CDH10, VAMP2, IL20RA, LOC114672148,
ERG28, F2R, LOC114674167, SSTR5, ABCA7, TSPAN12, SYNE2, ADGRF3, TMEM116, SSTR1, GALNTL6, DCAF8, PCDHGA11, GNRHR2, LOC698874, CUZD1, PILRA, AQP10, HTR3C, PTPRK, GRIN1, SLC8A3, ADAMTS13, P2RY6, TMEM145,
CDIPT, LOC705993, YIPF6, LOC702309, OR9I1, LYN, KCNMB1, PI4K2B, PPM1A, YIPF2, PCDH12, ZBED3, MME, EXT2, UGT2A3, ELOVL2, NOL3, CHRM5, KRT1, RAB15, OR8G5, A0A5F8AGU7, NFAM1, SLMAP, CAV2,
SLC39A5, PKN2, PHLDA2, GAL3ST3, EGF, EDA, MTOR, CDH18, RHBG, ZNF346, TEDDM1, TMC4, FAM171B, BEST1, GPR89A, A0A5F7ZIE0, SLC5A12, H9H2Y6, PCLO, GPR87, OR5D14, ABCC6, HPS4, OR1F1, AVEN,
GPR141, LOC698781, SLC38A3, VCAM1, CACNA1A, SMIM15, OR6C4, PRKCB, B3GAT2, SLC30A2, TMEM79, SLC39A3, ADAM1, HSP90AB1, DIRAS3, TMTC1, ABCA5, PCDHGC5, ACP3, ANK3, SLC37A4, ENTREP3, TM7SF3, APLP1, EFNB2,
KCNE4, LOC712661, FAM174C, CD68, PCNX2, ALG2, IL17RD, CHRND, LOC720763, LOC702940, TMEM229B, BEST2, TMBIM4, SLC22A14, GRID1, JAK2, CCR2, XKR3, TMIGD3, A0A5F7ZTW3, TMEM38B, NPR1, KDELR1, ABCA13, TMEM200A,
ITPR1, MMEL1, PCDHGB5, IER3IP1, TBC1D13, CNGA3, JAML, ADD3, BRS3, SOAT1, LRP12, NOX3, EGFL6, LOC694543, EPHB6, LHFPL5, COBLL1, SLC5A10, PLA2G4E, GPR52, TMEM63C, UNC13D, OR2B3, MKS1, NRN1L,
OPRD1, TMEM123, TMPRSS13, DYNLL1, TLCD2, MST1R, ELOVL6, C1GALT1C1, A0A5F8AIA5, SEC11A, GAL3ST1, BICD1, PLA2G4B, BAK1, LRRN1, STX6, OR6N1, DCHS1, THSD7B, ELOVL4, PTPRN2, ADGRG3, SFXN2, SLC16A7, IGDCC3,
PCDHAC2, B3GAT3, GPR151, IL9R, SLC25A26, LHCGR, LOC100425791, ARSA, GPR68, KDR, A0A5F7ZJX0, ERGIC3, SLC31A1, TMEM144, MRGPRX4, TREM2, DHRS3, VSIG1, SELENOK, ANXA1, DSC2, NAT14, F7GAL1, GOSR1, KCNMA1,
OR6M1, RPH3A, CRHR2, LOC715628, CD79B, MARCHF6, CHRM1, CLMP, A0A5F8ALS8, PCDHGB6, SLC5A11, LOC707684, PHTF2, ITGA8, ROMO1, MGST2, VSIG2, DNAJA1, CLDN18, ADAM18, LAMP5, KCNJ15, TMEM266, SLC43A3, OR4K2,
SLC7A10, ATP7A, SLC39A2, SLC4A9, ANO1, TVP23A, ACVR1C, SLC25A43, PTH2R, SLC7A2, RAB40B, RIPK4, VPS45, ABCC11, PCNX3, LOC694380, ATP6V0A2, NR3C1, ITGA9, CXCL16, FAXDC2, SLC9A7, SLC22A16, OR10A7, SLC23A3,
DEGS1, ADORA2B, MPDU1, TCTN1, SLC22A8, CYSLTR2, ASIC2, SLC6A12, SLC10A4, GRM7, A0A1D5QGH4, ARFGEF1, PSENEN, POMT1, SLC6A14, FPR3, LOC717432, RAB13, SLC68A1, OR2A2, SLC46A1, EPHA10, STOML3, KSR2, PDE3B,
LOC695321, MUSK, ATRNL1, COX1, ZDHHC24, ABCB4, ERBB2, GPRC5C, SYT7, DOCK5, GRIK1, GDPD2, TRPM7, CTSG, SLC25A5, CSF1R, CACNA1E, XKRX, CRELD1, LOC100429145, CHRNA6, HTR2B, TRPM2, TRPV3, SLC39A9,
TMOD1, MSMO1, GABRA6, LMAN2L, OTOP2, CCR3, RAPGEF2, OR4K17, HACD1, EXTL1, EPB42, NCAM2, VCL, SMCO2, DSE, TMED10, RAB40AL, CHL1, CDH22, CDH3, STRN, RAB32, LRP2, MYADML2, TMUB1,
CRLS1, TMPRSS11F, STX1A, SLC8A1, OR52N4, SLC9B1, CPT1C, KCNK2, SCN4A, SEMA6A, CLDN22, ADCY5, SLC25A12, DDHD2, GPRC5A, OR10Q1, ATP5F1A, COG2, PDZK1, MEAK7, CD302, SLC22A17, TNFRSF17, SLC13A1, NCF4,
APH1B, SFXN3, ARHGAP1, LRTM1, ZDHHC13, OR8H3, SLC37A2, ELOVL3, A0A5F7ZN59, IFNLR1, SLC25A3, ZDHHC2, MCUB, TMC6, IL6ST, SLC40A1, GRPR, SLC25A31, SYT11, TMTC2, LAMP3, A0A5F7ZG07, TACR3, MCOLN1, PTPRF,
EPHA7, TRPM4, LOC713632, CCR1, ICAM2, ATP1A1, SLC16A1, EI24, BMPR2, LOC719831, SHISA7, RGS7BP, TMED7, OR10A6, PTPRU, GCNT2, FLT3LG, CYP26C1, TMEM255B, CLDND1, HMGB1, FKBP1B, SPEM1, UTS2R, IGLON5,
SLC38A12, GALR2, SVEP1, NTRK3, GPR173, KCNJ12, LOC719071, OSBP2, LPCAT2, SLC33A1, SCN4B, OCLN, HACD4, ITM2C, SLC25A15, SLC35A3, CELSR3, DPY19L3, SLC38A1, EFNB3, TMEM258, CCKBR, TNK1, TTC8, SLC38A4,
CYSTM1, NALF2, LOC695935, SIGLEC16, GPR132, OR5AP2, TMEM50A, PRKCA, MAMU-I, HHIPL1, LOC114669760, TENM2, GABRB1, EPHA4, SLAMF1, ADGRG4, MANSC1, CYB561D1, SLC22A12, LTC4S, CDH13, TLCD3B, SLC7A6, ANO6, A0A1D5Q289,
SLC2A13, B3GALT4, TNFRSF10B, CCR10, TMPRSS5, RAPSN, CH25H, GABRR2, TRPM3, FREM1, NOTCH2, MRGPRG, NAPB, KISS1R, STX16, LTK, SEL1L3, SLC9B2, CD33, SSR3, GLRB, HTR2A, CAPN1, ADAM20, SLC22A7,
TMEM255A, ATP6V0E1, A0A5F8AE49, TMEM184B, SLCO1B3, ATP2C1, SLC7A7, TRHDE, ABCC13, ABCA9, TSPAN2, PCDHA10, LOC694600, CWH43, TIMMDC1, UNC13A, LOC100430927, CLDN4, C6H5orf47, LOC719702, RAB42, NECAP2, GNPDA2, NSG2, FZD3,
P2RY12, DNAJC4, EXTL3, GPM6A, SLC17A1, ANKFY1, TAS1R1, MAMU-DQA1, SLC36A1, CACNA1C, PIGW, ATP6V0D2, ADCY6, LOC706213, ABCA4, RIPOR1, ACVRL1, MCU, A0A5F7ZIF0, SLC23A2, SLC25A39, LOC723473, GLIPR1, LPCAT4, ADAM19,
TELO2, SLC25A16, RIC3, KCNC1, YIPF4, OPN3, SPRY1, LOC709234, TMEM229A, VEGFB, SLC27A1, ADA, CDC45, ICAM3, ATP8B3, AQP2, LOC709264, LOC718437, OR52W1, LTAP1, TMEM202, ADAMDEC1, GPR37, CLTCL1, SELENOI,
EDA2R, SLC25A34, HM13, HTR3A, TSPAN5, PNKD, STT3B, MFNG, A0A5F8A2V9, MAN1A2, MYMK, PIK3R6, GLRA4, SMIM5, DLG4, LOC709248, RIMS2, DPP6, A0A1D5QP04, FRS3, GABRA1, ADCY7, CNGA2, GRIK5, LHFPL4,
CNTFR, LOC698909, CHIC2, HCRTR1, SYNE4, ANXA3, COLEC12, SYT1, GRINA, CACNA1G, KCNQ5, SLC25A30, DLL1, RHBDF1, A0A5F8AGU4, BLCAP, FGFR2, KCNJ3, CHRNA1, LOC695041, BORCS5, LOC106993236, PHTF1, LOC106992648, ADGRB2,
TMC2, MDGA1, GPR176, TMEM233, KCNMB2, DLK2, LPAR3, SLC25A13, BTN3A3, LOC719627, LOC716527, KCNN4, C2CD2L, GBA2, GABBR1, TMED9, DMTN, GPR161, ACVR1, CD3G, SLC35B3, PIK3AP1, TMEM216, PDGFRB, CLCN3,
LHFPL7, CLDN3, LOC696079, SLC36A2, HTR6, SLC12A8, CLEC17A, GPR150, ALOX5AP, CD28, ACVR2A, LAPTM4A, LOC718423, PEF1, GPR180, TSPAN15, TRPM8, CMKLR2, MFSD2B, PAQR5, GPR162, ATP1A3, SLC19A3, LOC699564, LOC715627,
APLP2, CNTNAP1, TNFRSF11A, LOC713474, TLCD1, SLIT3, SLC35E3, SLC24A2, CXCR5, COX3, ADGRL2, SLC29A4, CERS6, FAM174A, TMEM47, LOC106995347, LOC722711, GPR139, MRE11, DCBLD2, TNFSF9, IFI27L2, WDR83OS, PCDH10, TSPAN4,
NDRG4, TPCN1, ARHGAP27, OR4N4, GPR55, LOC718452, INPPL1, STX11, GABRQ, ATP8B2, SLC5A7, DHODH, PIGU, LOC106997833, CACNA1D, PCDHB12, MITD1, IMMP2L, CTXN1, AP5M1, GPRC5B, DIP2A, CADM4, CUTA, AMHR2,
RHBDL2, SLC25A44, CLSTN3, CHODL, SPTA1, SLC22A3, PLPP3, PRKD2, GPX8, TMEM161B, LTB, IRAG1, ABHD3, SLC25A53, NDUFA12, LOC106995376, ABCA1, XG, ABTB3, CSMD3, TMED1, CCR9, LMAN1L, OTOF, RGS16,
SLC34A1, LOC715737, KCNJ14, PTGFR, JPH2, GLRA3, FARP1, PRLHR, SRD5A2, PLN, LOC709651, ABHD1, TMC3, SYNPR, SLC7A9, LOC712235, PPM1N, EGFR, OR51M1, CHRNB2, MPP2, C5AR1, CATSPER2, GDE1, MRAS,
NMI, F2RL2, LRRC8A, SSC4D, SHISAL2B, PEX13, TAAR3, LRP10, SPRN, CDH24, LOC720345, ADCY1, CDH20, CTDNEP1, CHRNA7, LOC106995742, SLC25A4, FZD2, NRP2, SLC6A3, YIPF5, PLEKHA2, ROBO4, FLOT2, PHLDA3,
RTN1, TJAP1, MGAT5, CHRNA4, ATP9A, ADGRD1, ACY3, OGFRL1, OGFOD3, EFNB1, STAB1, PEX5, SCNN1G, RRH, LOC709025, LOC100426495, HTR1E, ADGRB3, GABRD, LOC100423708, OR5AN1, ICAM5, RAPGEF4, PIGP, SLC4A8,
IGF2R, NGEF, ASPRV1, KCNJ8, SLC17A8, TMEM38A, DOC2B, TMEM165, ADGRG1, AXL, TMCC2, IL1RAPL2, SLC15A2, CDH4, CERS3, GP1BB, MGAT3, SELENBP1, RNF145, OCA2, CD3E, NRXN2, LOC100428435, UNC5CL, TGM1,
TRPV1, SEC63, GPR21, COL6A2, LOC714964, PMP22, ROBO1, STRN3, RAB27B, SLC39A6, SREBF1, INSR, PLSCR2, HEXA, FRAS1, LOC697422, RDH8, GPR174, KCNK1, APBB3, STON2, AREG, F7GMK9, MARCKS, FAM174B,
P2RY10, B3GALT5, ENO2, CD200R1L, TMEM184A, IFNAR2, IRAG2, GPR155, KCNJ4, EFNA2, ATP7B, ADGRG2, SPCS3, DCXR, PRRT1, REEP1, SLC7A5, DAD1, OR51B5, FKTN, CLCN5, SLITRK3, NLGN4X, SLC27A4, A4GALT,
GREB1, ABHD14A, LOC717598, EPCAM, SLC6A7, SLC30A9, ATP13A1, SLC25A45, SCD5, AQP5, TMEM88, SLC15A1, PIGQ, OSBP, ADGRF1, MC3R, BAMBI, FGFR3, GRIN3B, SHANK1, OTOP1, SLC11A2, BTN2A2, GTF2A1L, GAA,
SCARB2, TNFSF14, AGK, ITPRIPL2, ATXN2L, RGS9, NALCN, SLC2A1, PLCD3, GLT6D1, PDE6A, TNFSF8, DNAJA4, GRIK4, SLC26A8, MS4A6E, ACER2, TMEM176B, PLXNC1, NECAP1, CLDN20, KCNH2, ANO3, OR2H2, GPR25,
LOC706443, P2RX7, GPR12, EPHA1, BAIAP2, TM2D3, ZNF319, LOC719678, SLC61A1, LRRC3, STX17, SDK2, LOC694372, PLP1, NRAS, TMEM175, SERAC1, CMKLR1, ATP1B4, A0A5F8A6Q5, CR1L, LOC114675571, BCL2, AZIN2, OR4D6,
GBF1, CLEC4E, RAP2B, RNF122, ADGRG7, ATG9A, NCLN, FAM241A, SCN9A, SEC11C, MTCL1, SYNE3, ADCY8, NETO1, RAB11FIP3, SPPL3, LOC100423855, ZNF219, P2RX3, MAMU-F, EDEM1, WBP1L, VEGFD, RAB26, ENTPD2,
REEP3, AADAC, MS4A15, CXCR6, LOC100429300, MS4A2, TMEM98, ARFRP1, OMA1, SPRED2, MED26, CHRNB4, C4orf52, SLC41A3, SUCNR1, SLC10A6, GPR84, TMEM265, GCNT3, LOC713982, RAMP1, LOC100429241, ACER3, LOC714875, CHRNA5
